Organism: Homo sapiens
Source: Harmonizome dataset GeneRIF Biological Term Annotations
Set type: biological term
Association: gene-biological term associations from literature-supported statements describing functions of genes
Measurement: association by literature curation

Genes (11):
SUMO3, RECQL, WRN, RECQL4, RAD51, NEIL1, RECQL5, SUMO2, XRCC6, POT1, BLM

Gene list: recq
